# hsa-miR-21-5p (part 2 of 3)

Organism: Homo sapiens
Source: DIANA-TarBase v9

Targets supported by HITS-CLIP, continued:
SLC1A3, SLC1A4, SLC20A2, SLC22A23, SLC22A4, SLC22A5, SLC23A2, SLC24A2, SLC24A3, SLC24A4, SLC25A16, SLC25A17, SLC25A20, SLC25A32, SLC25A36, SLC25A37, SLC25A4, SLC25A40, SLC27A1, SLC27A2, SLC27A4, SLC28A2, SLC2A1, SLC2A10, SLC2A12,
SLC2A13, SLC2A4, SLC30A7, SLC31A2, SLC32A1, SLC33A1, SLC33A2, SLC35A3, SLC35A4, SLC35A5, SLC35F1, SLC35F3, SLC35G2, SLC37A3, SLC38A11, SLC39A9, SLC40A1, SLC41A1, SLC41A2, SLC45A4, SLC46A3, SLC4A10, SLC4A4, SLC5A11, SLC6A1,
SLC6A12, SLC6A14, SLC6A15, SLC6A17, SLC6A6, SLC6A8, SLC71A2, SLC7A14, SLC8A1, SLC9A3, SLC9A7, SLC9A9, SLCO2A1, SLCO3A1, SLF1, SLFN5, SLIT1, SLIT3, SLITRK1, SLITRK2, SLITRK3, SLITRK4, SLITRK5, SMAP1, SMARCAD1,
SMC2, SMIM10L1, SMNDC1, SMOC2, SMPDL3A, SMURF1, SMYD3, SNAI2, SNAP29, SNAP91, SNAPC3, SNAPC5, SNN, SNPH, SNRNP27, SNRNP48, SNRPF, SNRPN, SNTA1, SNTG1, SNX10, SNX15, SNX16, SNX17, SNX19,
SNX25, SNX8, SOAT1, SOCS4, SOD2, SORBS1, SOS1, SOSTDC1, SOX12, SOX6, SOX7, SP9, SPACA9, SPAG1, SPAG7, SPATA2L, SPATC1L, SPATS2, SPATS2L, SPC24, SPCS1, SPECC1L, SPECC1L-ADORA2A, SPEG, SPG7,
SPHKAP, SPICE1, SPIDR, SPOCD1, SPOCK2, SPOCK3, SPPL2B, SPRED1, SPRED2, SPRTN, SPRY2, SPRYD7, SPTB, SPTBN2, SPTBN4, SPTLC1, SRCIN1, SRD5A1, SRGAP2B, SRGAP3, SRL, SRP9, SRPK3, SRPX, SRR,
SRRM1, SRRM4, SRSF1, SRSF10, SRSF12, SRSF6, SRSF7, SRSF8, SS18L1, SS18L2, SSBP2, SSR3, SSTR1, SSTR2, ST18, ST3GAL2, ST7L, ST8SIA2, ST8SIA3, ST8SIA4, ST8SIA6, STAB1, STAM, STARD10, STARD13,
STARD3, STAT5A, STAT5B, STAU1, STC2, STEAP4, STEEP1, STK25, STMN2, STON2, STOX1, STRADA, STRIP2, STS, STUB1, STX16-NPEPL1, STX3, STX5, STX7, STXBP1, STXBP3, STXBP5L, STXBP6, STYX, SUCLA2,
SUCLG2, SUFU, SUGP2, SULT2B1, SUMF2, SUN1, SUOX, SUPT20H, SUPT3H, SUPT5H, SUPT7L, SURF1, SURF6, SUSD1, SUSD4, SUSD5, SUV39H2, SV2B, SV2C, SVEP1, SVIL, SYCE3, SYCP1, SYMPK, SYN3,
SYNCRIP, SYNE1, SYNJ2BP, SYNM, SYT1, SYT13, SYT16, SYT17, SYT2, SYT5, SYT6, SYT7, SYTL2, SYTL5, SZT2, TAB3, TAC1, TACC2, TACC3, TAF10, TAF11, TAF13, TAF9B, TAGAP, TANC1,
TANGO2, TANGO6, TANK, TAOK3, TARBP1, TARS3, TATDN3, TBC1D1, TBC1D12, TBC1D13, TBC1D15, TBC1D17, TBC1D19, TBC1D22B, TBC1D23, TBC1D24, TBC1D25, TBC1D2B, TBC1D31, TBC1D8B, TBCA, TBCCD1, TBCD, TBCK, TBL3,
TBP, TBX18, TBX2, TC2N, TCAF1, TCEA2, TCEA3, TCEAL1, TCEAL5, TCF25, TCF7L2, TCN1, TCP11L2, TCTN3, TDP1, TDP2, TDRD1, TDRD3, TDRD7, TDRKH, TDRP, TEAD1, TEAD2, TEF, TENM2,
TENM4, TENT4B, TENT5C, TEP1, TESK1, TET1, TET2, TEX10, TEX12, TF, TFAM, TFAP2C, TFB2M, TFG, TFIP11, TFPI, TFPI2, TGFB1I1, TGIF2, TGIF2-RAB5IF, THADA, THAP1, THBD, THBS2, THEMIS,
THOC7, THRB, THSD7A, THSD7B, THUMPD2, TIA1, TIAM2, TIE1, TIGD1, TIMM17A, TIMM22, TIMM8A, TIMMDC1, TIPE3, TIPRL, TIRAP, TK2, TLCD4-RWDD3, TLK2, TLL2, TLN2, TLR3, TM2D1, TM6SF1, TMA16,
TMBIM4, TMC7, TMCC1, TMCC2, TMCC3, TMCO6, TMED2, TMED7, TMEFF1, TMEFF2, TMEM129, TMEM132A, TMEM132B, TMEM138, TMEM14C, TMEM150A, TMEM150C, TMEM151B, TMEM154, TMEM156, TMEM163, TMEM164, TMEM167B, TMEM168, TMEM170B,
TMEM176B, TMEM181, TMEM183A, TMEM184A, TMEM201, TMEM221, TMEM230, TMEM237, TMEM242, TMEM243, TMEM248, TMEM254, TMEM260, TMEM263, TMEM266, TMEM267, TMEM45A, TMEM47, TMEM59, TMEM63A, TMEM69, TMEM8B, TMEM91, TMOD1, TMOD3,
TMTC3, TMTC4, TMX1, TMX2, TMX4, TNFAIP3, TNFAIP8, TNNC1, TNR, TNS1, TNS2, TOM1L1, TOMM40, TOMM40L, TOP3A, TOPBP1, TOR1A, TP53RK, TPBG, TPCN1, TPPP, TPPP3, TPST1, TRAF2, TRAF7,
TRAK2, TRAP1, TRAPPC1, TRAPPC10, TRAPPC11, TRAPPC13, TRAPPC2B, TRAPPC2L, TRAPPC3, TRAPPC4, TRAPPC9, TRERF1, TRHDE, TRIB2, TRIM25, TRIM3, TRIM35, TRIM54, TRIM56, TRIM59-IFT80, TRIM8, TRIOBP, TRIQK, TRMT10C, TRMT13,
TRMT1L, TRMT5, TRMT61B, TRNT1, TRPC1, TRPC4, TRPC5, TRPM3, TRPS1, TRPV2, TSC22D3, TSHZ2, TSLIG2, TSPAN12, TSPAN13, TSPAN14, TSPAN2, TSPAN33, TSPAN6, TSPAN9, TSPYL4, TSPYL5, TTBK2, TTC13, TTC14,
TTC19, TTC21B, TTC23, TTC27, TTC28, TTC3, TTC39C, TTC8, TTF1, TTK, TTLL11, TTLL4, TTYH1, TTYH2, TUBA1A, TUBG1, TUBGCP3, TUBGCP4, TUBGCP5, TUG1, TULP4, TUSC1, TUT4, TVP23B, TWF2,
TWSG1, TXNDC15, TXNDC16, TXNDC17, TXNDC5, TXNRD3, TYK2, TYMP, TYMS, TYRO3, UACA, UAP1, UAP1L1, UBA3, UBAC2, UBE2A, UBE2D2, UBE2D4, UBE2F, UBE2J1, UBE2NL, UBE2Q2, UBE2QL1, UBE2T, UBE2V2,
UBE3B, UBE4A, UBE4B, UBL3, UBL7, UBLCP1, UBQLN4, UBR2, UBXN7, UCHL5, UFL1, UGDH, UGGT2, ULK2, UNC45A, UNC50, UNC5C, UNC79, UNC80, UNG, UPF3A, UPF3B, UPP1, UPP2, UPRT,
UQCC2, UQCR10, UQCRC2, UQCRFS1, UQCRQ, URB1, UROD, UROS, USE1, USF2, USP10, USP24, USP27X, USP31, USP4, USP45, USP8, USP9Y, UST, UTP18, UVSSA, UXS1, VAC14, VAMP4, VAMP7,
VASH1, VAV3, VCAM1, VCAN, VDAC2, VDAC3, VEGFC, VIT, VMA12, VMAC, VMP1, VNN1, VPS11, VPS13B, VPS16, VPS26B, VPS35L, VPS39, VPS45, VPS50, VPS53, VRK1, VSIG10, VSNL1, VTA1,
VTI1B, VWA5A, VWA8, VWF, WASF1, WASF3, WASHC2A, WASHC2C, WASHC3, WASHC5, WDFY1, WDPCP, WDR17, WDR25, WDR3, WDR35, WDR45B, WDR73, WDR76, WDSUB1, WDTC1, WIPF1, WIPI1, WLS, WNT3,
WRN, WTAP, WWP1, XDH, XIAP, XK, XKR6, XPNPEP3, XPO1, XPO6, XRN1, XXYLT1, XYLT1, XYLT2, YDJC, YEATS2, YEATS4, YIPF3, YIPF4, YPEL1, YPEL2, YPEL5, YTHDC1, ZBBX, ZBED3,
ZBED8, ZBTB16, ZBTB2, ZBTB21, ZBTB24, ZBTB26, ZBTB33, ZBTB9, ZC2HC1A, ZC3H11A, ZC3H11B, ZC3H12A, ZC3H14, ZC3H18, ZC3HAV1, ZCCHC10, ZCCHC24, ZCCHC4, ZCCHC8, ZCRB1, ZDHHC13, ZDHHC16, ZDHHC17, ZDHHC2, ZDHHC6,
ZEB2, ZER1, ZFAND6, ZFAT, ZFC3H1, ZFHX2, ZFP1, ZFP14, ZFPL1, ZFR, ZFY, ZFYVE27, ZFYVE9, ZGPAT, ZHX3, ZIC5, ZMYM3, ZMYM4, ZMYM6, ZMYND8, ZNF10, ZNF134, ZNF135, ZNF141, ZNF142,
ZNF160, ZNF169, ZNF180, ZNF185, ZNF189, ZNF202, ZNF222, ZNF223, ZNF226, ZNF230, ZNF234, ZNF236, ZNF253, ZNF254, ZNF257, ZNF26, ZNF275, ZNF280B, ZNF280D, ZNF282, ZNF283, ZNF317, ZNF341, ZNF343, ZNF354A,
ZNF366, ZNF382, ZNF385D, ZNF407, ZNF41, ZNF426, ZNF430, ZNF449, ZNF461, ZNF471, ZNF483, ZNF506, ZNF510, ZNF527, ZNF554, ZNF558, ZNF566, ZNF576, ZNF583, ZNF606, ZNF608, ZNF611, ZNF620, ZNF622, ZNF626,
ZNF638, ZNF644, ZNF649, ZNF654, ZNF655, ZNF664, ZNF665, ZNF670, ZNF692, ZNF696, ZNF697, ZNF699, ZNF70, ZNF704, ZNF711, ZNF728, ZNF738, ZNF74, ZNF740, ZNF749, ZNF770, ZNF778, ZNF780A, ZNF792, ZNF804B,
ZNF808, ZNF821, ZNF830, ZNF84, ZNF841, ZNF845, ZNF891, ZNHIT1, ZNRF1, ZNRF2, ZRANB3, ZSWIM4, ZWILCH, ZXDA, ZXDB, ZXDC

Targets supported by HITS-CLIP, Luciferase Reporter Assay (4):
TP63, JMY, PLOD3, HNRNPK

Targets supported by HITS-CLIP, Luciferase Reporter Assay, Microarrays, Other, Western Blot, qPCR (1):
- RECK (reversion inducing cysteine rich protein with kazal motifs)

Targets supported by HITS-CLIP, Luciferase Reporter Assay, Microarrays, PAR-CLIP (1):
- APAF1 (apoptotic peptidase activating factor 1)

Targets supported by HITS-CLIP, Luciferase Reporter Assay, Microarrays, PAR-CLIP, RNA-Seq, qCLASH (1):
- BMPR2 (bone morphogenetic protein receptor type 2)

Targets supported by HITS-CLIP, Luciferase Reporter Assay, Microarrays, PAR-CLIP, qPCR (1):
- DOCK10 (dedicator of cytokinesis 10)

Targets supported by HITS-CLIP, Luciferase Reporter Assay, Microarrays, RNA-Seq, Western Blot, qCLASH, qPCR (1):
TGFBR2

Targets supported by HITS-CLIP, Luciferase Reporter Assay, Microarrays, RNA-Seq, Western Blot, qPCR (1):
- TIMP3 (TIMP metallopeptidase inhibitor 3)

Targets supported by HITS-CLIP, Luciferase Reporter Assay, Microarrays, Western Blot, qCLASH, qPCR (1):
- PTEN (phosphatase and tensin homolog)

Targets supported by HITS-CLIP, Luciferase Reporter Assay, PAR-CLIP (4):
- CDK2AP1 (cyclin dependent kinase 2 associated protein 1)
- PPIF (peptidylprolyl isomerase F)
- DUSP10 (dual specificity phosphatase 10)
- DAXX (death domain associated protein)

Targets supported by HITS-CLIP, Luciferase Reporter Assay, PAR-CLIP, SILAC, Western Blot, qCLASH (1):
PCBP1

Targets supported by HITS-CLIP, Luciferase Reporter Assay, PAR-CLIP, SILAC, Western Blot, qPCR (1):
PDCD4

Targets supported by HITS-CLIP, Luciferase Reporter Assay, PAR-CLIP, Western Blot, qCLASH, qPCR (2):
- DOCK7 (dedicator of cytokinesis 7)
- MAP2K3 (mitogen-activated protein kinase kinase 3)

Targets supported by HITS-CLIP, Luciferase Reporter Assay, PAR-CLIP, qCLASH, qPCR (2):
DOCK4 DOCK5

Targets supported by HITS-CLIP, Luciferase Reporter Assay, PAR-CLIP, qPCR (2):
- CCDC93 (CCC complex scaffolding subunit CCDC93)
- DOCK6 (dedicator of cytokinesis 6)

Targets supported by HITS-CLIP, Luciferase Reporter Assay, RNA-Seq (1):
- TGFBR3 (transforming growth factor beta receptor 3)

Targets supported by HITS-CLIP, Luciferase Reporter Assay, SILAC (1):
DERL1

Targets supported by HITS-CLIP, Luciferase Reporter Assay, SILAC, Western Blot (1):
- PIAS3 (protein inhibitor of activated STAT 3)

Targets supported by HITS-CLIP, Luciferase Reporter Assay, SILAC, qCLASH (1):
- NCAPG (non-SMC condensin I complex subunit G)

Targets supported by HITS-CLIP, Luciferase Reporter Assay, qCLASH (2):
TGFBI TP53BP2

Targets supported by HITS-CLIP, Luciferase Reporter Assay, qCLASH, qPCR (1):
DOCK9

Targets supported by HITS-CLIP, Luciferase Reporter Assay, qPCR (2):
DOCK1, ICAM1

Targets supported by HITS-CLIP, Microarrays (122):
ABCD3 AGGF1 AGO4 ALMS1 ALS2 APPL1 ARHGAP21 ARHGEF12 ARID4A ATAD2B ATP11B AUTS2 B3GALNT1 CDK19 CEP152 CERS6 CLCN5 CLIP4 CPS1 DAAM1 DCAF10 DDHD2 DLG1 DMD DNAAF9
ELOVL7 ESYT2 FAM217B FANCI FBXL17 FBXL5 FBXO11 FBXO3 FILIP1L GAPVD1 GPD1L IVNS1ABP KIFAP3 KLF5 KLHL24 KLHL3 KLHL42 KLHL8 LAMP2 LARS1 LCORL LMBR1 LONRF2 MEIS1 MON2
MOXD1 MPDZ MTMR9 MYEF2 NFKBIZ NIN NIPBL NR2C2 NSD3 NT5C2 OSBPL1A OSBPL3 PALS1 PDGFD PGRMC2 PHF20 PKD2 PLD1 POLR3B PPARA PREPL PRICKLE2 PRRC1 PTGR3 RABGAP1
RALGPS2 RASGRP1 RESF1 RSPRY1 RUFY3 SACM1L SAMD5 SEC63 SEMA5A SGCB SLC16A10 SLC17A5 SLC9A6 SLMAP SMC5 SPTLC3 ST6GAL1 STRBP TACC1 TLCD4 TLR4 TNFRSF11B TNS3 TRAPPC2 TRIM2
TRIM38 TRPM7 TSN TSNAX UCP2 VPS13A VPS26A VPS54 WDR47 WDR7 WNK3 WNT5A WWC2 YME1L1 YTHDC2 ZBTB44 ZBTB47 ZBTB8A ZFYVE16 ZMYM2 ZNF587 ZYG11B

Targets supported by HITS-CLIP, Microarrays, PAR-CLIP (102):
- TGFB2 (transforming growth factor beta 2)
- NETO2 (neuropilin and tolloid like 2)
- SNX13 (sorting nexin 13)
- ZNF326 (zinc finger protein 326)
- SAR1A (secretion associated Ras related GTPase 1A)
- ZNF292 (zinc finger protein 292)
- BRCA1 (BRCA1 DNA repair associated)
- RNASEL (ribonuclease L)
- KAT6A (lysine acetyltransferase 6A)
- BTBD3 (BTB domain containing 3)
- KNL1 (kinetochore scaffold 1)
- TAF5 (TATA-box binding protein associated factor 5)
- JPH1 (junctophilin 1)
- SERPINI1 (serpin family I member 1)
- JADE3 (jade family PHD finger 3)
- CD83 (CD83 molecule)
- NSD2 (nuclear receptor binding SET domain protein 2)
- EXOC8 (exocyst complex component 8)
- LIFR (LIF receptor subunit alpha)
- FAM20B (FAM20B glycosaminoglycan xylosylkinase)
- PAN3 (poly(A) specific ribonuclease subunit PAN3)
- PURA (purine rich element binding protein A)
- ETNK1 (ethanolamine kinase 1)
- PTPDC1 (protein tyrosine phosphatase domain containing 1)
- CPEB3 (cytoplasmic polyadenylation element binding protein 3)
- MYO9A (myosin IXA)
- PHF20L1 (PHD finger protein 20 like 1)
- GPD2 (glycerol-3-phosphate dehydrogenase 2)
- MGA (MAX dimerization protein MGA)
- AKAP9 (A-kinase anchoring protein 9)
- DDR2 (discoidin domain receptor tyrosine kinase 2)
- TNRC6B (trinucleotide repeat containing adaptor 6B)
- SESN1 (sestrin 1)
- ZNF532 (zinc finger protein 532)
- SPIN1 (spindlin 1)
- APC (APC regulator of Wnt signaling pathway)
- GOLGA4 (golgin A4)
- TGFBR1 (transforming growth factor beta receptor 1)
- GTF2A1 (general transcription factor IIA subunit 1)
- PURB (purine rich element binding protein B)
- UTRN (utrophin)
- HYCC2 (hyccin PI4KA lipid kinase complex subunit 2)
- RAPH1 (Ras association (RalGDS/AF-6) and pleckstrin homology domains 1)
- LPIN1 (lipin 1)
- MDM4 (MDM4 regulator of p53)
- MTMR12 (myotubularin related protein 12)
- FUBP1 (far upstream element binding protein 1)
- TAF1 (TATA-box binding protein associated factor 1)
- JADE1 (jade family PHD finger 1)
- TSC1 (TSC complex subunit 1)
- BAZ1B (bromodomain adjacent to zinc finger domain 1B)
- RAB6C (RAB6C, member RAS oncogene family)
- SCAF11 (SR-related CTD associated factor 11)
- SESTD1 (SEC14 and spectrin domain containing 1)
- BIRC3 (baculoviral IAP repeat containing 3)
- COL5A2 (collagen type V alpha 2 chain)
- NFIB (nuclear factor I B)
- VPS36 (vacuolar protein sorting 36 homolog)
- SOCS5 (suppressor of cytokine signaling 5)
- DUSP8 (dual specificity phosphatase 8)
- PTAR1 (protein prenyltransferase alpha subunit repeat containing 1)
- BTBD7 (BTB domain containing 7)
- ENAH (ENAH actin regulator)
- AFTPH (aftiphilin)
- STXBP5 (syntaxin binding protein 5)
- MEGF9 (multiple EGF like domains 9)
- SLC5A3 (solute carrier family 5 member 3)
- SYNE2 (spectrin repeat containing nuclear envelope protein 2)
- REV1 (REV1 DNA directed polymerase)
- ITSN2 (intersectin 2)
- CEMIP2 (cell migration inducing hyaluronidase 2)
- SMC1A (structural maintenance of chromosomes 1A)
- TRIM33 (tripartite motif containing 33)
- LDAH (lipid droplet associated hydrolase)
- ZNF286A (zinc finger protein 286A)
- LATS1 (large tumor suppressor kinase 1)
- MOAP1 (modulator of apoptosis 1)
- SCRN1 (secernin 1)
- PTPN14 (protein tyrosine phosphatase non-receptor type 14)
- ZBTB20 (zinc finger and BTB domain containing 20)
- LNPK (lunapark, ER junction formation factor)
- STAT3 (signal transducer and activator of transcription 3)
- SRPK2 (SRSF protein kinase 2)
- SLC31A1 (solute carrier family 31 member 1)
- PLEKHA1 (pleckstrin homology domain containing A1)
- PAG1 (phosphoprotein membrane anchor with glycosphingolipid microdomains 1)
- SFXN1 (sideroflexin 1)
- EIF2AK3 (eukaryotic translation initiation factor 2 alpha kinase 3)
- LIMCH1 (LIM and calponin homology domains 1)
- PIK3R1 (phosphoinositide-3-kinase regulatory subunit 1)
- SLAIN2 (SLAIN family member 2)
- FOXN3 (forkhead box N3)
- OSR1 (odd-skipped related transcription factor 1)
- ELOVL4 (ELOVL fatty acid elongase 4)
- PPP1R3B (protein phosphatase 1 regulatory subunit 3B)
- ATF2 (activating transcription factor 2)
- TOR1AIP2 (torsin 1A interacting protein 2)
- NAA30 (N-alpha-acetyltransferase 30, NatC catalytic subunit)
- CLOCK (clock circadian regulator)
- AP3M1 (adaptor related protein complex 3 subunit mu 1)
- RAI14 (retinoic acid induced 14)
- PBRM1 (polybromo 1)

Targets supported by HITS-CLIP, Microarrays, PAR-CLIP, RNA-Seq (7):
ATP2B4, CYBRD1, DDAH1, MAP3K2, RMND5A, SKP2, TBL1XR1

Targets supported by HITS-CLIP, Microarrays, PAR-CLIP, RNA-Seq, qCLASH (4):
CDC25A, THBS1, TNPO1, ZNF367

Targets supported by HITS-CLIP, Microarrays, PAR-CLIP, SILAC (2):
- RAB6A (RAB6A, member RAS oncogene family)
- CKAP5 (cytoskeleton associated protein 5)

Targets supported by HITS-CLIP, Microarrays, PAR-CLIP, SILAC, qCLASH (3):
- CAPRIN1 (cell cycle associated protein 1)
- DDX3X (DEAD-box helicase 3 X-linked)
- LRRC57 (leucine rich repeat containing 57)

Targets supported by HITS-CLIP, Microarrays, PAR-CLIP, qCLASH (42):
- ADAM9 (ADAM metallopeptidase domain 9)
- ADNP (activity dependent neuroprotector homeobox)
- ANKRD28 (ankyrin repeat domain 28)
- ARFGEF1 (ARF guanine nucleotide exchange factor 1)
- ATRX (ATRX chromatin remodeler)
- CSNK1A1 (casein kinase 1 alpha 1)
- DYNC1LI2 (dynein cytoplasmic 1 light intermediate chain 2)
- EIF5 (eukaryotic translation initiation factor 5)
- FMR1 (fragile X messenger ribonucleoprotein 1)
- GNAQ (G protein subunit alpha q)
- GNE (glucosamine (UDP-N-acetyl)-2-epimerase/N-acetylmannosamine kinase)
- HECTD1 (HECT domain E3 ubiquitin protein ligase 1)
- ITGB8 (integrin subunit beta 8)
- KBTBD6 (kelch repeat and BTB domain containing 6)
- LIN7C (lin-7 cell polarity scaffold C)
- LPGAT1 (lysophosphatidylglycerol acyltransferase 1)
- LYRM7 (LYR motif containing 7)
- MALT1 (MALT1 paracaspase)
- MAP3K1 (mitogen-activated protein kinase kinase kinase 1)
- MINDY2 (MINDY lysine 48 deubiquitinase 2)
- MKNK2 (MAPK interacting serine/threonine kinase 2)
- MRPS10 (mitochondrial ribosomal protein S10)
- MTPN (myotrophin)
- NFAT5 (nuclear factor of activated T cells 5)
- PRKAB2 (protein kinase AMP-activated non-catalytic subunit beta 2)
- PTBP3 (polypyrimidine tract binding protein 3)
- RAB11FIP2 (RAB11 family interacting protein 2)
- RAB22A (RAB22A, member RAS oncogene family)
- RAB3GAP2 (RAB3 GTPase activating non-catalytic protein subunit 2)
- RAPGEF6 (Rap guanine nucleotide exchange factor 6)
- RBM27 (RNA binding motif protein 27)
- RSF1 (remodeling and spacing factor 1)
- SLK (STE20 like kinase)
- SREK1 (splicing regulatory glutamic acid and lysine rich protein 1)
- SUZ12 (SUZ12 polycomb repressive complex 2 subunit)
- THOC2 (THO complex subunit 2)
- TOP2A (DNA topoisomerase II alpha)
- TTL (tubulin tyrosine ligase)
- UBR5 (ubiquitin protein ligase E3 component n-recognin 5)
- USP34 (ubiquitin specific peptidase 34)
- USP7 (ubiquitin specific peptidase 7)
- WNK1 (WNK lysine deficient protein kinase 1)

Targets supported by HITS-CLIP, Microarrays, RNA-Seq (4):
- SLC26A2 (solute carrier family 26 member 2)
- RP2 (RP2 activator of ARL3 GTPase)
- FAM3C (FAM3 metabolism regulating signaling molecule C)
- NEK7 (NIMA related kinase 7)

Targets supported by HITS-CLIP, Microarrays, RNA-Seq, qCLASH (1):
- FERMT2 (FERM domain containing kindlin 2)

Targets supported by HITS-CLIP, Microarrays, SILAC (3):
- PTK2 (protein tyrosine kinase 2)
- DDX46 (DEAD-box helicase 46)
- FKBP5 (FKBP prolyl isomerase 5)

Targets supported by HITS-CLIP, Microarrays, SILAC, qCLASH (2):
IREB2 USP47

Targets supported by HITS-CLIP, Microarrays, qCLASH (31):
REV3L, ARMCX3, RHOQ, FNBP1, UGGT1, SPG11, ZRANB1, NBEA, RPS6KA3, MYCBP2, DTX3L, SOWAHC, PHIP, HERPUD2, EDIL3, EXOC5, MGAT4A, BCAT1, RTF1, SASH1, GID4, CD47, PROSER1, SNX30, ACTR2,
KBTBD7, PER3, COBLL1, ITPRID2, CUL3, RHOBTB3

Targets supported by HITS-CLIP, PAR-CLIP (1488):
AAR2 AARS1 AASDHPPT AATF ABCA1 ABCA2 ABCB10 ABCC1 ABCD2 ABHD17B ABHD2 ABL1 ABL2 ABR ACSL3 ACSL4 ACTB ACTG1 ACVR1B ACVR2A ADAR ADCY1 ADCY2 ADCY6 ADGRG6
ADGRL1 ADIPOR2 ADM ADNP2 ADO AEN AFF4 AGL AGO1 AHCY AIMP2 AK3 AKAP11 AKAP13 AKIRIN1 ALAD ALDH9A1 AMD1 ANAPC13 ANGEL2 ANKFY1 ANKH ANKHD1-EIF4EBP3 ANKIB1 ANKLE2
ANKRD11 ANKRD12 ANKRD13C ANKRD40 ANP32E ANXA1 AP1B1 AP1G1 AP1S2 AP2B1 AP3B1 APBB3 API5 APLP2 APP AR ARAP2 ARF1 ARF3 ARHGAP1 ARHGAP17 ARHGAP35 ARHGAP39 ARHGAP5 ARHGDIA
ARHGEF3 ARHGEF37 ARHGEF39 ARHGEF4 ARID1A ARID1B ARL14EP ARLN ARMC1 ARMC8 ARNT ARRB2 ARV1 ASAP1 ASB6 ASF1A ASH1L ASPH ATF4 ATF7 ATF7IP ATG4A ATM ATOSA ATP2A2
ATP2B1 ATP5MF-PTCD1 ATP5PF ATP6V0A1 ATP6V1F ATP9A ATXN1 ATXN1L AUNIP AXIN2 B3GNT2 BACE1 BAHD1 BAMBI BAZ2A BCAM BCL11A BCL2L1 BCL9 BCL9L BCLAF1 BCLAF3 BCORL1 BECN1 BICD2
BICRAL BIRC5 BIVM-ERCC5 BLMH BLTP3A BLVRA BNIP2 BORA BPNT2 BRCA2 BRD2 BRD3 BRD4 BRD7 BRI3BP BRIP1 BRPF3 BRWD1 BSDC1 BTAF1 BTBD10 BTD BTN3A3 BYSL BZW2
C1orf115 C1orf21 C1QBP C5orf22 C6orf120 C9orf78 CADPS2 CALU CAMK2D CAMK2G CAMKK2 CAMSAP1 CANX CAPN7 CARS1 CAVIN2 CBLL1 CBX5 CBX6 CCDC47 CCND2 CCNE2 CCNI CCP110 CCSAP
CCSER2 CCT4 CCT8 CD164 CD200R1 CD4 CD59 CD69 CD81 CD99L2 CDC25B CDC40 CDC42BPA CDC42SE1 CDC5L CDCA4 CDH2 CDK16 CDK17 CDK5RAP2 CDK9 CDYL CEBPG CELF1 CELF2
CELSR2 CENPF CENPO CEP112 CEP250 CEP350 CEP55 CEP85L CERS2 CETN3 CFAP20 CHD3 CHD4 CHD5 CHD6 CHD7 CHD8 CHD9 CHEK1 CHIC1 CHMP1A CHTF8 CINP CLASP1 CLASP2
CLCN3 CLDN7 CLIP1 CLK3 CLMN CLPB CLU CLUH CMTM6 CNN1 CNN3 CNNM4 CNOT1 CNOT11 CNOT2 CNOT6 CNOT6L CNOT7 CNP CNPY2 CNPY3 CNST COG8 COL4A2 COMMD8
COPS7B COQ10B COQ9 COX5B COX7A2 CPAP CPSF7 CPT2 CREBBP CREBRF CS CSE1L CSPP1 CSTF2T CTBS CTCF CTDNEP1 CTDSP2 CTDSPL2 CTIF CTNND1 CTPS1 CTR9 CTSB CUL1
CUL7 CWC27 CXCR4 CYBC1 CYFIP1 CYP26B1 D2HGDH DAAM2 DAGLB DBN1 DCAF1 DCAF11 DCAF13 DCAF15 DCP1A DCP2 DCTD DCTN2 DCTN3 DCTN4 DDB1 DDHD1 DDI2 DDR1 DDRGK1
DDX23 DDX42 DDX52 DEDD DEF6 DENND1A DENND4B DENND4C DENND5A DENND5B DEPDC1 DERL2 DGKD DHCR24 DHX15 DHX8 DICER1 DIDO1 DISP2 DIXDC1 DLG3 DLG5 DLGAP5 DLX2 DMAP1
DMTN DNAI3 DNAJA1 DNAJA4 DNAJB14 DNAJB2 DNAJC27 DNAJC5 DNAJC7 DNMBP DNMT1 DOC2B DOT1L DPAGT1 DPH2 DPY19L4 DSG2 DSTN DSTYK DTL DUS2 DUSP16 DVL1 DYNC2I2 DYNLRB1
E2F7 E2F8 EAF1 ECE1 EDEM3 EEA1 EEF1A2 EEF1AKMT2 EFEMP1 EFNA1 EGFR EGR1 EHD4 EI24 EIF2S2 EIF3C EIF3D EIF3E EIF4A1 ELAVL1 ELF1 ELK3 ELOVL6 ELP1 EMC1
EMD ENO1 ENPP4 ENSG00000249209 ENSG00000258311 ENSG00000263020 ENSG00000282988 ENSG00000284292 ENTPD5 EP400 EPC2 EPCAM EPM2AIP1 EPS15L1 EPS8 ERBIN ERC1 ERCC6 ERGIC3 ERVK3-1 ESPL1 ETFB ETFDH ETV1 EXO1
EXPH5 EXT2 EXTL3 EYA3 FADS2 FAM107B FAM135A FAM168A FAM168B FAM193B FAM204A FAR1 FASTKD2 FASTKD5 FAT3 FAT4 FBH1 FBXL19 FBXL20 FBXO21 FBXO33 FBXO41 FBXO46 FBXO8 FCHSD2
FDX1 FECH FEM1B FEM1C FGD4 FGFRL1 FHIP1B FIP1L1 FKBP4 FLAD1 FLT1 FN3KRP FNBP1L FNDC3A FNDC3B FOCAD FOXJ2 FOXJ3 FOXM1 FOXN2 FOXO1 FOXP1 FOXP2 FOXRED2 FRMD5
FSD1L FSTL5 FUBP3 FUCA2 FUS FXN FXR1 FYCO1 FYRD1 G2E3 G3BP1 G3BP2 GAB1 GALNT3 GAR1 GARRE1 GAS7 GATAD2B GBF1 GBP3 GCHFR GCNT2 GDF7 GET1 GFOD2
GGCT GGNBP2 GLCE GLOD4 GMCL1 GMPS GNPTAB GOLGB1 GORASP1 GPANK1 GPATCH11 GPATCH2 GPATCH4 GPC1 GPCPD1 GPN2 GPN3 GPR27 GPRC5A GPRC5B GPRIN3 GPSM2 GRAMD1A GRB2 GRK2
GRN GSTO2 GTF2A2 GTF2B GTF2E1 GTF2H1 GTF3C2 H2AC20 H2BC18 H3C7 HAX1 HBP1 HCFC1 HDAC11 HECA HECTD4 HECW2 HEG1 HERC6 HIC2 HILPDA HIPK1 HK2 HLCS HMGB1
HMGN3 HMGXB4 HMMR HNF4G HNRNPDL HNRNPF HNRNPL HNRNPM HNRNPUL1 HOMER1 HP1BP3 HPS3 HS3ST3B1 HSD17B11 HSP90AB1 HSPD1 HSPG2 HTT HYOU1 ICE2 IDE IDH3B IDI1 IFFO2 IFNAR1
IFT38 IGF2R IL12A IL6R ILF3 IMMT INF2 INIP INO80D INPP5E INSR IP6K1 IPO5 IQGAP3 IQSEC1 IRF2BPL IRF4 IRF6 ISG20L2 ITCH ITGA4 ITGAV ITGB1BP1 ITGB4 JAK1
JUP KANK1 KANSL1 KAT6B KAT7 KBTBD2 KBTBD4 KCNA3 KCNH6 KCNJ2 KCTD20 KCTD6 KDM1B KDM4B KDM5A KDM6B KIAA0825 KIF13A KIF1B KIF20B KIF21A KIF21B KIF3B KIF5C KLC1
KLF12 KLF3 KLF9 KLHDC3 KLHL21 KLHL9 KMT5A KMT5B KPNA1 KPNA3 KPNA4 KPNA6 KRAS KRI1 KRIT1 KRT19 KRT8 KTN1 KYNU LAMB3 LARS2 LAS1L LCLAT1 LCOR LDB1
LDHA LDHB LEMD3 LEO1 LETM1 LIG4 LIMA1 LIMK2 LIN54 LMNB1 LMO7 LMTK2 LOC114841035 LONP1 LPP LPXN LRIF1 LRP10 LRRC42 LRRC8A LRRC8B LRRC8D LRRK2 LRRN1 LSG1
LSM4 LTAP1 LTN1 LTV1 LUC7L2 LUC7L3 LUZP1 LYSMD3 MAFK MAGED1 MAGEE2 MANBA MAP1S MAP3K10 MAP3K13 MAP3K20 MAP4K3 MAP7D1 MAPK6 MARCHF5 MARCHF9 MARF1 MAST4 MAVS MBD5
MBD6 MBNL1 MBNL2 MBOAT7 MCL1 MCM10 MCM2 MCM5 MCM7 MCTP2 MCU MDC1 MDH1 MED1 MED24 METTL16 MEX3C MFSD8 MGAT1 MGAT5 MICAL3 MICOS10 MIDEAS MIGA1 MINK1
MIPOL1 MLLT10 MMAA MMGT1 MMUT MOB3B MOGS MON1B MORC2 MOSPD2 MRPL17 MRPL30 MRPL35 MRPL39 MRPL42 MRPL9 MRPS21 MRPS22 MRPS35 MSANTD7 MSH6 MSI2 MSL1 MTARC1 MTF2
MTMR10 MTMR3 MUC5B MYL12A MYL12B MYLIP MYO10 MYO19 MYO6 MYO9B NACC1 NACC2 NAP1L1 NASP NAT10 NBN NBR1 NCAPG2 NCBP2 NCBP3 NCOA1 NCOA2 NCOA3 NCOA4 NCOA7
NCOR1 NCOR2 NDFIP2 NDST1 NDUFB9 NDUFS1 NDUFS8 NECAP1 NECTIN2 NEK9 NELFCD NF1 NFE2L1 NFE2L2 NFIA NFIC NFIX NFKB1 NFKBIB NHSL2 NHSL3 NIPA1 NKX3-1 NLRP2 NOAZFP
NOMO1 NONO NOP14 NOP2 NOPCHAP1 NPAT NPRL3 NPTN NR1D2 NR3C2 NR4A1 NRAS NRIP1 NT5C3A NUCB1 NUDCD3 NUDT3 NUMA1 NUP133 NUP155 NUP98 NUPR1 NUTF2 NXF1 NXN
OBI1 OPA3 ORC3 OS9 OSBP OSGIN2 OTUD3 OTUD6B OTUD7B P3H2 P4HB PABPC3 PAFAH1B1 PAM PANK2 PARN PARP2 PARP4 PATL1 PATZ1 PAWR PAX9 PCBD1 PCDH18 PCDH7
PCDHB9 PCGF3 PCID2 PCMT1 PCNP PCNT PCOLCE2 PDCD10 PDCD6 PDE12 PDE3A PDE7A PDE8A PDGFRA PDIK1L PDS5A PDXDC1 PDZD2 PEA15 PEG10 PELI1 PELP1 PFKM PFKP PFN2
PGAM5 PGBD5 PGM2 PGM3 PGRMC1 PHC2 PHC3 PHF13 PHF14 PHF2 PHF6 PHGDH PHKB PHKG2 PHLDB1 PHLDB2 PHLPP2 PI15 PI4KB PIAS1 PIBF1 PIEZO1 PIF1 PIGM PIGS
PIK3CA PIKFYVE PIM3 PIP5K1A PITPNB PJA2 PKD1 PKN1 PLAGL1 PLAGL2 PLD3 PLEKHA2 PLEKHF2 PLEKHH3 PLEKHM3 PLS3 PLXNA2 PLXNA3 PLXNB2 PLXNC1 PNISR POC1B-GALNT4 POFUT3 POGK POLDIP3
POLE3 POLK POLQ POLR2B POLR2G POLR3A POLR3E POLR3G POP1 POPDC1 PPAN PPAN-P2RY11 PPARG PPIG PPIP5K2 PPL PPP1CB PPP1R14B PPP1R15A PPP2CA PPP2R1B PPP2R5D PPP3CA PPP3R1 PPP6C
PPP6R1 PPP6R3 PPRC1 PPTC7 PRDM2 PRDX1 PRKCA PRKCSH PRMT5 PRMT6 PRMT7 PRNP PRPF3 PRPF6 PRR14L PRR3 PSIP1 PSMA2 PSMA4 PSMA5 PSMC2 PSMD3 PSPC1 PTBP2 PTCD3
PTGES3 PTP4A2 PTPN11 PTPN13 PTPN6 PTPRF PTTG1IP PUM1 PVR PXDN PYGL QKI R3HDM1 RAB10 RAB3B RAB5C RAB8A RABEP1 RABGAP1L RAC1 RACGAP1 RAD21 RAD51C RAD51D RAF1
RAI1 RALBP1 RALGAPA1 RALGAPB RALY RAP1A RAP2A RAPGEF1 RBAK RBBP6 RBBP7 RBM15B RBM19 RBM22 RBM25 RBM26 RBM4 RBM8A RBPJ RBSN RC3H1 RC3H2 RCBTB1 RDX REEP4
REEP5 RELCH REPIN1 RERE RETREG2 REXO1 RFC5 RFK RGP1 RGS17 RGS3 RHNO1 RICTOR RING1 RIOK1 RIOK3 RIPK1 RLIM RNASEH1 RNF128 RNF141 RNF145 RNF169 RNF185 RNF217
RNF24 RNF40 RNF44 RNH1 RO60 ROCK1 RORA RORB RPA1 RPA3 RPAP1 RPL27 RPL34 RPL36 RPN1 RPRD1A RPS10-NUDT3 RPS6KA5 RRAGA RRAS2 RREB1 RSBN1L RSKR RTKN RTTN
RUBCN RUFY2 RUSC2 RXRB RYR3 S100A16 SACS SAMD4B SAMD9 SAP18 SARAF SARS1 SART1 SATB2 SBDS SBNO1 SC5D SCAF8 SCAP SCRN3 SCYL1 SDAD1 SDC3 SDHB SEC16A
SEC23A SEC23B SEC24B SEC31A SEC62 SEL1L3 SEMA3E SEMA3F SEMA4A SEMA6D SEMA7A SENP2 SENP5 SENP6 SEPTIN11 SEPTIN6 SERINC1 SERP1 SERPINH1 SESN3 SETD5 SETD6 SF1 SF3A2 SF3A3
SF3B1 SF3B3 SFMBT1 SFSWAP SGK3 SGMS1 SGO2 SGSH SH3BGRL2 SH3BP4 SH3GLB2 SH3PXD2A SH3RF1 SHMT2 SHOC2 SINHCAF SIPA1L1 SKIDA1 SKP1 SLC12A2 SLC19A2 SLC25A22 SLC25A25 SLC25A3 SLC25A44
SLC30A1 SLC35B1 SLC35B4 SLC35D1 SLC35F2 SLC35F6 SLC38A1 SLC38A7 SLC43A3 SLC44A1 SLC4A8 SLC5A6 SLC71A1 SLC7A1 SLC7A2 SLC9A1 SLTM SLU7 SMAD1 SMAD2 SMAD3 SMAD4 SMAD5 SMARCA2 SMARCA4
SMARCE1 SMG1 SMG5 SMG6 SMG7 SMG8 SMIM12 SMIM14 SMN2 SND1 SNIP1 SNRNP200 SNW1 SNX18 SNX4 SOCS6 SOCS7 SORBS2 SORL1 SOS2 SOX11 SOX13 SOX5 SOX9 SPAG5
SPARC SPART SPATA2 SPDEF SPECC1 SPINT1 SPOPL SPPL3 SPRY1 SPTAN1 SPTSSB SPTY2D1 SRC SRCAP SREBF2 SRP19 SRP54 SRPRA SRSF2 SRSF3 SRSF4 SRSF5 SRSF9 SSR2 SSU72
SSX2IP ST7 STAG1 STAU2 STC1 STIL STING1 STK17B STK26 STK3 STK36 STK38 STK40 STMN1 STRN3 STT3A STX16 STX6 STXBP2 STYK1 SUGP1 SULF2 SULT4A1 SUPT16H SUPT6H
SUPV3L1 SURF4 SUSD6 SV2A SYAP1 SYF2 SYNE3 SYNJ1 SYNJ2 SYNPO SYPL1 SYT11 SYT14 SYT4 TADA2A TADA2B TADA3 TAF8 TANC2 TAOK1 TAOK2 TARS2 TASOR TAX1BP1 TBC1D16
TBCEL TBK1 TBPL1 TBR1 TCERG1 TENM1 TENM3 TENT4A TEX15 TEX2 TFAP4 TFDP2 TFE3 TGFBRAP1 THAP12 THAP4 THEM6 THOC5 THRA THRAP3 THTPA TIAM1 TIFA TIMM10B TIMM50
TIMP1 TJAP1 TLE3 TLK1 TMED10 TMED5 TMEM127 TMEM170A TMEM192 TMEM208 TMEM33 TMEM38B TMEM50B TMOD2 TMPO TMTC2 TMX3 TNFAIP1 TNIK TNIP1 TNKS TNPO2 TNRC6C TOB1 TOB2
TOMM22 TOMM6 TOX TPGS2 TPX2 TRAF3 TRAF5 TRAF6 TRAFD1 TRAIP TRAK1 TRAPPC5 TRAPPC8 TRIAP1 TRIM26 TRIM27 TRIM32 TRIM71 TRIM9 TRIP11 TRIP12 TRIP6 TRMT6 TRO TRUB1
TRUB2 TSC22D1 TSHZ1 TSKU TSR1 TTC1 TTC17 TTC4 TTC9 TTLL7 TTN TTPAL TUFM TWF1 TXNL1 TYW3 UBA1 UBA2 UBAP1 UBAP2 UBE2B UBE2E1 UBE2I UBE2W UBE3A
UBFD1 UBL4A UBN1 UBP1 UBQLN2 UBXN2B UBXN6 UCHL1 UFSP2 ULK1 UMPS UNC13A UNC13B UNC13C UPF1 URB2 URI1 URM1 USF1 USP1 USP12 USP16 USP21 USP25 USP33
USP36 USP37 USP38 USP42 USP46 USP51 USP53 USP54 USP9X USPL1 UTP3 UVRAG VANGL1 VARS2 VAV2 VBP1 VCPIP1 VDAC1 VDR VEGFA VEZF1 VPS13C VPS28 VPS4A VPS4B
WAC WAPL WARS2 WASF2 WBP11 WDFY3 WDHD1 WDR33 WDR36 WDR41 WDR45 WDR48 WDR5B WDR75 WDR89 WFS1 WIPF2 WNK2 WSB2 WWTR1 XPR1 YKT6 YLPM1 YRDC YTHDF3
YWHAB YWHAZ YY1 ZBED4 ZBTB1 ZBTB18 ZBTB34 ZBTB39 ZBTB4 ZBTB43 ZBTB5 ZC3H12C ZC3H15 ZCCHC9 ZDBF2 ZDHHC18 ZDHHC20 ZDHHC21 ZDHHC9 ZFAND5 ZFHX3 ZFHX4 ZFP36L2 ZFP64 ZFX
